# Sindbis virus nsp4 nonstructural protein (putative start);

Organism: Homo sapiens
Source: Enrichr library Virus-Host PPI P-HIPSTer 2020
Set type: human proteins that interact, or are predicted to interact, with a virus or viral protein
Resource: http://phipster.org/

Genes (35):
APP, ATM, BAG3, BRCA1, CD8A, CDK2, CUL1, EGFR, ELAVL1, EP300, FN1, GRB2, GSK3B, MAP3K2, NPM1, RB1, RBL1, RBL2, SFN, SQSTM1, SRC, STAT1, STAT3, TERF1, TERF2,
TP53, TRIB3, TRIM28, VARS1, YWHAB, YWHAE, YWHAG, YWHAH, YWHAQ, YWHAZ
